# peptidyl-threonine modification (GO:0018210)

Organism: Caenorhabditis elegans
Source: WormEnrichr library GO Biological Process 2018
Set type: genes annotated to a Gene Ontology biological process

Genes (20):
air-2 akt-1 akt-2 cdk-4 gck-3 gly-3 gly-4 gly-5 gsk-3 ikke-1 kgb-1 lit-1 mbk-2 mom-4 mps-1 par-4 pkc-2 unc-22 unc-43 Y39G8B.5
